TRIP12
Homo sapiens, miEAA, NPInter mature

microRNAs (13):
- hsa-miR-106b-3p
- hsa-miR-1224-3p
- hsa-miR-148a-3p
- hsa-miR-148b-3p
- hsa-miR-149-3p
- hsa-miR-152-3p
- hsa-miR-193b-3p
- hsa-miR-3123
- hsa-miR-3144-3p
- hsa-miR-4273
- hsa-miR-526b-3p
- hsa-miR-615-3p
- hsa-miR-665
